Pathway: BIOCARTA_LEPTIN_PATHWAY
Species: Homo sapiens
Database: MSigDB C2, Enrichment Map gene sets

Genes (11):
- LEPR (leptin receptor)
- PRKAG3 (protein kinase AMP-activated non-catalytic subunit gamma 3)
- PRKAA2 (protein kinase AMP-activated catalytic subunit alpha 2)
- PRKAA1 (protein kinase AMP-activated catalytic subunit alpha 1)
- PRKAB1 (protein kinase AMP-activated non-catalytic subunit beta 1)
- PRKAG1 (protein kinase AMP-activated non-catalytic subunit gamma 1)
- PRKAB2 (protein kinase AMP-activated non-catalytic subunit beta 2)
- ACACA (acetyl-CoA carboxylase alpha)
- CPT1A (carnitine palmitoyltransferase 1A)
- LEP (leptin)
- PRKAG2 (protein kinase AMP-activated non-catalytic subunit gamma 2)
